# neuron fate specification

Organism: Macaca mulatta
Source: Gene Ontology annotations
Aspect: biological process
Evidence codes: IBA biological aspect of ancestor; IEA electronic annotation

The process in which a cell becomes capable of differentiating autonomously into a neuron in an environment that is neutral with respect to the developmental pathway. Upon specification, the cell fate can be reversed.

Genes annotated directly (2):
- ISL1 (ISL LIM homeobox 1): involved in, IEA; IBA
- ISL2 (ISL LIM homeobox 2): involved in, IBA; IEA

Genes annotated directly: involved in, IEA (6):
- ASCL1 (achaete-scute family bHLH transcription factor 1)
- DLL1 (delta like canonical Notch ligand 1)
- POU3F2 (POU class 3 homeobox 2)
- POU4F1 (POU class 4 homeobox 1)
- PRDM12 (PR/SET domain 12)
- SMAD4 (SMAD family member 4)

Further genes annotated to more specific terms (2):
LMO4, MNX1

Identifier: GO:0048665
Parent terms: is a cell fate specification; part of neuron fate commitment
Child terms with annotated genes: spinal cord motor neuron cell fate specification (2)
